GO term: folic acid binding
Species: Gallus gallus
Database: Gene Ontology annotations
Description: Binding to folic acid, pteroylglutamic acid. Folic acid is widely distributed as a member of the vitamin B complex and is essential for the synthesis of purine and pyrimidines.
Identifier: GO:0005542
Synonyms: folate binding; vitamin B9 binding; vitamin M binding
Parent terms: is a vitamin binding; is a carboxylic acid binding; is a modified amino acid binding; is a heterocyclic compound binding
Aspect: molecular function
Evidence codes: IBA biological aspect of ancestor; IEA electronic annotation

Genes annotated directly (3):
- FTCD (formimidoyltransferase cyclodeaminase): enables, IEA
- MTHFS (methenyltetrahydrofolate synthetase): enables, IEA
- SLC19A1 (solute carrier family 19 member 1): enables, IBA; IEA
